decreased repression of transcription during cellular response to cAMP
Schizosaccharomyces pombe, PomBase single-locus phenotype annotations

A cellular process phenotype observed in the vegetative growth phase of the life cycle in which negative regulation of transcription from RNA polymerase II promoter occurs to a lower extent than normal during a cellular response to cAMP. Specific genes are more highly transcribed in the presence of cAMP in the mutant than in wild type.

Identifier: FYPO:0002893
Synonyms: decreased negative regulation of transcription from RNA polymerase II promoter during cellular response to cAMP; decreased repression of transcription during cellular response to cAMP during vegetative growth; decreased transcriptional repression during cellular response to cAMP; reduced repression of transcription during cellular response to cAMP
Parent terms: is a abnormal negative regulation of transcription during vegetative growth

Genes whose perturbation gives this phenotype (1):
- pka1 (cAMP-dependent protein kinase catalytic subunit Pka1): pka1delta (deletion, reporter gene assay) PMID:22496451; pka1delta (deletion, reporter gene assay) PMID:24155978
